# NFIL3 (nuclear factor, interleukin 3 regulated)

Organism: Homo sapiens
Source: ChEA3 tissue library, ovary
Content: genes co-expressed with the factor in samples of this tissue

Co-expressed genes (299):
EGR1, KLF4, FOS, FOSB, PPP1R15B, BNIP3L, ZFP36, KLF6, TNFAIP3, ATF3, MAP1LC3B, RIOK3, NR4A1, PPP1R15A, NAMPT, FAM107B, TRIB1, GOLGA5, NFE2L2, ZFP36L1, BTG2, MOSPD1, EGR3, JUN, DUSP1,
BHLHE40, MORF4L2, UBXN4, KLF10, NREP, AMMECR1, PTP4A1, SERINC3, ARFGAP3, ZBTB21, TES, UGP2, MCL1, POT1, COMMD3-BMI1, ZDHHC9, TFG, ZNF189, TCEAL1, ZFR, RYBP, EGR2, MTMR2, NPTX2, JUNB,
OSMR, PLA2G4A, C3orf36, FOXO1, TP53BP2, SEMA3A, GSTA4, RAB5A, SLC46A3, SLCO2A1, UBAP1, ATP1A1, NFKBIA, PTGS2, SFRP5, ZFAND5, MBNL2, CTB-50E14.5, LDLR, KLF3, HPCAL4, GOLGA7, GNA13, TDG, WI2-1896O14.1,
NDFIP1, CLDND1, LAMP2, TCAF1, STAMBP, TMX4, PLP1, BTG1, TMED10, SRPX, FUNDC2, RPN2, PRRG1, PSAP, OCRL, UFSP2, APPL2, TIMP1, AADAC, PTPRH, RP11-168J18.6, RAB8B, PORCN, RBM18, MYO1B,
GPAT3, FKBP5, TNFSF11, TAB3, PHF10, TCEAL9, KLF5, DNAJB9, RDX, SOCS3, ELF1, ELK1, ARF4, TAX1BP1, PRKAR2B, NCOA1, RMC1, EIF1, EIF4G2, RBM22, HIF1A, WIPF3, CCPG1, KLHL4, ABHD4,
KIAA1191, TTC27, LACC1, SERINC1, IL6ST, NFKBIZ, PAIP2, HERPUD1, CALM1, RAB18, SORBS2, ARHGAP20, PRKAR1A, UFM1, RUNX2, HSPB3, IDH1, MFSD6, ACSL4, ING1, GARIN4, NPY2R, RAB6A, NR5A2, RP11-215P8.1,
GASK1B, TFE3, ACE2, SGCB, SH3GLB1, SPTY2D1, TBC1D15, TPM4, TRAM1, HNRNPH1P3, ANKRA2, TMBIM6, DYNLT3, CITED1, HS2ST1, ATP6V1D, DDX3X, UBE2A, ECE1, AREG, TMEM200A, AFF4, RPL7P19, LURAP1L, C5orf15,
RP11-104D3.2, COPS2, WDR44, PPP3CA, RBP1, PSMD10, RP1-229K20.5, CPM, AC104076.2, UBE2FP1, MTIF3, PRKCH, FBXO7, LAPTM4A, WASF1, TBC1D23, SEC23B, RHBDD2, RP11-313E4.1, MOAP1, MDH1, DHCR24, GATA6, VBP1, GNG5,
DPYSL3, FDX1, TSTD2, MOSPD2, TXNL1, ZNF275, GABARAPL2, PAK2, ARHGAP42, AC114755.4, ARL6IP1, AC013461.1, DUSP6, CAP1, HNRNPH2, AP3M1, CNST, SMIM3, SLC6A6, RAB10, MAN1A1, PSEN1, RTL9, SPART, MAP3K8,
PXYLP1, LYSMD3, ALDH3A2, TMEM87A, ARL5B, SARAF, GPC6, S100A10, B3GNT5, MAP3K5, RAB20, SLC19A2, RGL1, FLVCR2, SOCS5, YIPF1, KLF9, RP11-481K9.4, PRKRA, CD99, RPS6KA3, RAB14, B4GALT1, ANKRD22, ELOVL5,
SHOC2, BABAM2, UBQLN1, NECAB2, ARPC2, MTNAP1, HSD17B12, MBOAT4, ST3GAL4, AC068137.13, GLDN, ALAS1, CMC4, ATP6V1G1, TMEM229A, CDC14B, RDH11, DIRAS3, RPL21P133, PWWP3B, MAPK6, LINGO2, DDX5, RP11-429H5.1, RP11-364B14.3,
ATF7, RHOT1, SC5D, TECRL, RNF141, HES1, CCNI, YPEL5, KIF13B, RPLP0P11, CSGALNACT1, ZNF410, CITED2, VAPA, BAMBI, PKP2, MEGF9, SERPINB8, TRIP4, CFDP1, RP3-406A7.1, RABL3, COG6, RPSAP31
